# Breast_Lombaerts06_20genes_Fibroblastic-Tumour

Organism: Homo sapiens
Source: GeneSigDB
Tissue: Breast
Study organism: Human
Platform: Custom cDNA Array
Source paper: PMID 16495925, Table21

Table 2 Top 10 upregulated (>1) and downregulated (<1) genes in the 'Fibroblastic-Tumour' cluster when compared with breast tumour cell lines in the 'Epithelial' cluster

Genes (20):
GBE1, XBP1, IGFBP2, FXYD3, PLAUR, ST14, KRT13, PHLDA1, ANXA5, KRT14, COL4A2, ACADL, FOSL1, AMPD1, ELF3, AXL, GPD1L, IL1RN, TFDP2, MMP15
